TNF related activation protein (CD40LG)
Therapeutic Target Database, clinical trial target

Gene: CD40LG
Synonyms: Tumor necrosis factor ligand superfamily member 5; TRAP; TNFSF5; TNF-related activation protein; T-cell antigen Gp39; T cell antigen Gp39; CD40L; CD40-L; CD40 ligand; CD154 antigen; CD154
Class: Cytokine: tumor necrosis factor
Function: Costimulates T-cell proliferation and cytokine production. Its cross-linking on T-cells generates a costimulatory signal which enhances the production of IL4 and IL10 in conjunction with the TCR/CD3 ligation and CD28 costimulation. Induces the activation of NF-kappa-B and kinases MAPK8 and PAK2 in T-cells. Induces tyrosine phosphorylation of isoform 3 of CD28. Mediates B-cell proliferation in the absence of co-stimulus as well as IgE production in the presence of IL4. Involved in immunoglobulin class switching. Cytokine that binds to CD40/TNFRSF5.

Drugs by highest clinical status
Phase 2: Lucatumumab (modulator); Dapirolizumab pegol (inhibitor); PG-102 (modulator); ISF35 (binder); IL-2/CD40L-expressing leukemia vaccine; BI 655064
Phase 1: CDP-7657; MEDI4920 (inhibitor); UltraCD40L (modulator); BPX-101; Chi Lob 7/4 (modulator); ABBV-428 (stimulator)
Discontinued in Phase 1: IDEC-131
Terminated: Dacetuzumab (modulator); Antova (modulator)
Investigative: TriMixDC
